RFX1 (regulatory factor X1) (part 3 of 3)
Homo sapiens, TFLink, small- and large-scale evidence

Targets, continued:
ANAPC4, LDLRAD3, ZNF692, HIF3A, RAB40C, PLEK2, DERA, SSB, ZMAT5, KLHL36, EIF3G, TMEM260, NBN, RGS2, HEMK1, GFOD2, LARS2, TGIF1, SENP1, PITX2, ADAMTS2, RABGGTB, EIF1, RIC8B, SLC4A8,
ATP6V0E1, ZBTB49, POLR3GL, CHMP1A, ATXN7L2, WDR12, NLRX1, NCAPG, PACSIN2, NFE2L1, XPNPEP3, P3H1, KPNA1, PQBP1, CPSF1, TMBIM6, TMEM192, ZNHIT2, PPP1R14B, TXNRD1, EIF5, RFX5, ATP2B4, YIF1A, USP36,
SUSD6, TMED2, RTCA, PRKAR1A, ASAH1, ZDHHC23, ASXL2, DYNC2H1, ZNF852, BBS12, DAG1, PRR15L, AGGF1, CCDC61, CHMP4C, SH3YL1, TSHZ1, RENBP, HEXA, DPP7, UBQLN1, NCOA4, IQCE, PEX5, ATF7-NPFF,
SCD, ZFAND3, STRN4, CDC7, ERBB2, CNOT4, CFAP96, CHTF18, KNOP1, COPS2, PANK1, PPP1R36, SIPA1L2, FBXO22, MT1A, ARHGAP21, CCDC171, ECE1, ZSCAN5A, WNK1, TSPO, NSL1, TMA16, SCOC, DPAGT1,
PRSS16, FAM43A, LMAN2, TRAFD1, SLC22A4, EIF4E3, HEMGN, NFATC4, CD6, HECTD1, TULP3, TREM1, COPRS, SF3B1, AREG, ZNF200, FAM177A1, PTGES3, SETD5, PLA2R1, FNIP1, WDR81, BCKDHA, PRPF40B, ZDHHC7,
CFAP74, CHKB, ZNF497, SRCIN1, ADGRG1, STEAP2, IMP4, ZMPSTE24, HYCC1, RPL37A, FHIT, PRDM4, KCNQ3, MBNL3, CNEP1R1, MLST8, ACTB, GET3, ZNF761, FAM237A, BMERB1, UBA1, CEP152, DDX47, SOX30,
DLG1, ALDH3B1, GNL2, XPO5, GCC1, TENT5A, PRDX1, SAE1, LTBP3, CLK4, ATXN7L1, PPFIBP1, SERP1, NSFL1C, NIPSNAP3B, RBM45, SSR1, RNMT, TMX2, TNPO3, TOGARAM2, MAGEA12, SERINC2, TCAF1, SHARPIN,
PPFIBP2, USP43, RGSL1, TENT5C, PIGX, DNAL1, LRCH4, CSF2RA, TRIM23, H4C1, ESD, TIMMDC1, ACER2, EDC3, SLC35H1, CNOT3, DHX34, RBP5, FRYL, TRAF4, GRWD1, E2F7, ZNF689, HTR4, BRD10,
DEPDC1B, APBB3, SMARCAD1, RNF13, GID4, ARHGEF17, DCAF16, RBMS1, KDM8, NRF1, SLC9A1, B3GAT3, SAT1, STRA6, FAM47E, DOCK4, PDHX, HMGB1, EAPP, LINC02693, CCHCR1, ASF1A, CSTF1, CAMLG, LUC7L2,
FAM107B, ZNF76, MIR1915HG, PELO, TIGD4, COMMD2, PNMT, ERO1B, SEC61A1, ECH1, SZT2, PTBP3, DKC1, CDKN3, VWDE, METTL26, USP2, PPM1J, CCDC92, DPCD, GRIN1, ZNF787, CHAC1, HPF1, GNAZ,
TFAM, DHX9, SRSF2, NIN, FAM89B, TLE1, BLTP1, RNF144B, AP4M1, COX7A2, RUNDC1, ZNF860, GOLGB1, ADAT1, MGRN1, NQO1, AZIN2, SUCLG2, PUS1, POMGNT1, TPRN, DHRS7B, RECQL5, GTF2I, OTULIN,
ATL1, APCDD1, SMCR8, ERGIC3, GUF1, GCLC, RNF34, PDPR, DYRK1B, OBI1, RAB3GAP2, DHX57, RBSN, LEO1, LANCL1, ENC1, PPRC1, FOXA3, GEMIN6, ATP6V1G1, MAP2, TINAGL1, SWT1, CBX5, CTDSP1,
TGFB2, CARF, RPL4, REXO5, FIP1L1, ZNF519, NINJ1, RLF, HNRNPL, FAM32A, ARHGEF9, SCN4B, DPY19L3, CEP63, RNPEP, MTNAP1, BHLHE41, FAU, DIABLO, TMPRSS7, NEIL1, BBX, PARP10, HDLBP, ACOX3,
VDAC1, CENPA, CYBC1, PPP1R3C, ZSWIM1, CCDC83, GRM3, STX4, PRC1, MSL1, CEP15, EXOSC5, DIP2A, SPATS2, UBE2Z, FBXL5, GSR, SRGAP2, HEY1, CREM, ZCCHC7, PNP, CEP290, RTL10, RGCC,
ZNF442, TTC33, BEND7, ZNF267, RPP40, NPEPL1, IFT27, NDFIP1, EIF3J, HS3ST3A1, SLIRP, NDUFB5, PRPF4, SACK1D, ARHGEF10, CD68, MRPS31, CLIC1, NFYA, STAT5B, CNTN3, LRRC46, ZNF688, ETNK2, ING5,
ADGRB2, ZNF718, SNX30, P3H2, FER1L5, MYL11, IBA57, SAMD13, SLFN5, RADIL, IFI30, MIER1, ZMYND8, CAMTA1, SYT5, TRAM1, ZNF790, AKTIP, AGBL4, GON7, LOC441493, TMEM86A, ATAT1, MARS1, METTL25,
PDE11A, VPS50, AK6, POLE3, PKP4, C9orf43, WDR41, GDF9, TBC1D2B, YTHDC2, HTD2, KATNAL1, MRPL53, BABAM2, TMEM127, KCTD16, CDKN2D, ZNF510, BDKRB2, QRSL1, INTS6, CYB561, DHODH, KCTD15, CEP104,
GPR137C, GATM, ATG14, RPL15, CYB5B, RABL2B, VAMP1, UPRT, SRC, CHST11, TNFAIP8, LYPD6B, INSIG2, DPH1, NR2F1, MXD3, DRC4, PLA2G4E, GAS7, VSIG8, TSC22D4, METTL8, NUP133, NAA30, GDPD1,
TSPYL5, GPR63, SLC25A35, FH, PYY, TAF5, ANKRD37, DYRK1A, TMEM219, ZBTB41, SUPT5H, ZCWPW1, LAMTOR4, GTPBP1, GOSR1, ALDH3B2, SPICE1, NIBAN3, FYRD1, TPPP3, CDC42EP4, NDUFA11, CCDC38, PSMD8, PPP1R13B,
CDC5L, PEG3, PIGS, CIAPIN1, SYT17, MOK, CHMP3, CARS1, PPP1R3D, TEAD4, DYM, SWI5, VPS26C, ESRRA, WDR20, C1orf198, RBM12, ZFP62, MEST, HASPIN, TEDC1, HELQ, PALM3, ARHGEF40, MANF,
NOP2, CCER1, RPL35, CCL27, TNS4, LYPD3, RSF1, B3GNT5, SMIM30, CCDC28A, ITGA7, ANO10, ADPGK, MKRN1, IL20RA, WDR11, ICMT, VHL, ECHDC2, RAPGEF3, NPAS1, UNC13D, CORO1C, ODR4, LRRC74A,
RAD51C, XYLT2, ZNF165, DNAH7, NPTN, ZKSCAN3, GRHL2, ESCO1, NSDHL, CEP112, GDF15, MRPL38, TUBA1B, EMC6, LHX5, MRPL22, TOMM7, OMA1, XK, BZW2, KXD1, HNRNPUL2-BSCL2, PANK4, MSANTD1, SH3PXD2B,
KTN1, TIGD1, HSDL1, TSTD3P, IDE, KIAA1549, CDKL3, AP1M2, CANT1, SOCS1, PGGT1B, AFG2B, FYN, SGF29, ARIH2, CRABP2, PLEKHM3, ITIH4, PLGRKT, SARM1, CRIPT, POLR1H, RPAIN, ZDHHC11, SDHAF4,
FSIP1, RPL29, MBTPS1, TNKS, SPAG8, NKAP, AMD1, PSTPIP2, CEMP1, MEIS1, TYW2, FAM185A, IGKV6D-41, UGCG, SPA17, SLC47A2, LYRM9, RHPN1, CLOCK, METTL15, SEC23A, IFT52, PARP16, FASTKD5, SERAC1,
ARPC5, C8orf76, DPY19L1, HADHA, ENKD1, GALNT18, MEF2B, DNM2, DNAJC5B, OTOA, CTSB, GPS2, ESRP1, MTM1, MYH9, E2F5, DBNL, NUTF2, PRICKLE3, CFAP107, NDUFB6, ZP3, CEACAM7, COA4, RSPH4A,
MAD2L1, TMC4, PPM1B, HNRNPA2B1, DHFR, MRPS18C, INTS7, CIB4, ZNF808, RAB11A, WIPI1, ATP6V1D, SEC61A2, TSPAN33, DMXL2, RND1, CNIH2, SPRED3, NIPAL1, MC3R, NBPF1, C19orf48P, DNPEP, UBXN2A, SULT2A1,
DHFR2, NAA15, RBBP7, EID2B, HMMR, MELK, SLC46A3, SORCS1, PARVB, PUM1, SAP18, HERC2, UBR1, CFAP251, DBF4, FHAD1, CCDC159, ZCCHC8, CXorf58, CIMAP1C, THOC1, MRM2, FBXO7, DYNLT1, NCDN,
NKRF, RAD9B, DDX24, CCT6A, PLEKHJ1, PAPLN, RPS15A, DNAH6, OTUD5, CEP162, PLEKHB1, GDAP2, ZC3HAV1, WNT1, SPEM1, ZNF598, U2SURP, SMG8, BCAP29, BAG2, POLR1D, NXF1, MNS1, SMC3, CWC15,
WDR54, CNIH1, HIRIP3, LEKR1, LPCAT4, WBP2, NUDT1, COA6, SLC39A7, LIN37, ARSG, KIF21A, PI4KB, ZNF311, RPS12, ZFAND1, KPNA2, MMAB, DMTF1, BBS1, ZNF266, TOR1AIP1, PTDSS1, KPNB1, TJP2,
CPEB4, CFAP221, BTRC, DKKL1, YPEL2, BRK1, ZNF783, RALGAPA1, IFT80, EFCAB11, CLDN3, OSCAR, RPLP0, ATG101, ORC2, UBE2D3, DRC1, ALDOA, KATNA1, RSPH14, CDK11A, NCOR1, GTF3C1, GAR1, GCC2,
GLRX5, EHMT2, ANKRD17, ZNF878, TENT4A, CALCOCO2, SLC1A6, DENND4A, VCPIP1, AHSA2P, SS18L2, HLA-F, RASAL2, ZNF287, KNG1, PIN4, TOGARAM1, NLRC5, SMNDC1, SLC22A5, TOB1, OLA1, KLHDC10, ZCCHC2, POC5,
KIAA1958, SCFD1, COX11, PEF1, SEPHS1, CFAP91, MYBBP1A, RSL1D1, CELF6, GLYCTK, FBXL19, RPL17-C18orf32, SQSTM1, CEP89, TERF1, LINGO1, SLC30A5, PRPF18, ACYP2, FBXO9, NPDC1, CDK8, ZNF451, CIAO1, ADAT2,
RBM6, XRCC1, CUTC, HNRNPH1, HSF2, RAB27B, PACRGL, PTPN11, VOPP1, GPSM1, SPDL1, DIS3L2, MAEA, RPS4Y1, ARRDC4, KIFC2, ZZZ3, ZNF93, LMCD1, SRGAP3, POLD2, DCTN3, PHF5A, AKAP10, VCF1,
ZNF184, KIF20A, CHORDC1, CCDC34, PIGG, GJB3, DRC12, ZNF774, SEMA4F, DCAF1, NIPSNAP2, CFAP157, AFAP1L2, EXD1, TOR4A, BCL2L13, BCO1, WWTR1, TWNK, GGPS1, RBM42, NBR1, DCUN1D5, HOXA10, LRP1,
ANKRD36, VRK1, SRFBP1, SIDT2, ADIPOR1, NCOA3, TAF6L, PTCD3, NIPAL3, NSMCE1, ERI1, ARFGEF2, RBM20, UBE2R2, FBXL13, MFSD11, SLC27A1, ARHGEF37, RPS17, STK17B, CDC37, CD151, MAK, NACAD, NBPF3,
VPS26A, STX16, PPM1E, MLF2, H1-3, ZNF839, RCL1, PIMREG, COX6B1, CTSA, MAPKBP1, GANAB, FGD4, FANCI, MYLIP, TDRD10, SRSF10, LYRM2, AGR3, ZNF433, PNPLA7, ZNF775, TNS1, MPZL3, NFATC2,
C1orf159, G6PD, DIMT1, RAB22A, RUSF1, ERCC6L2, NBL1, BCAR1, MAP2K3, PADI4, EGR1, TNFAIP1, SCN5A, KASH5, BCAP31, UBE3A, UCHL3, DCLRE1C, CHERP, MARCHF8, FAM149B1, ZDHHC17, FHIP1B, DNMT1, PGK2,
PRR14, DPY19L4, SPPL2A, MTX3, CHRNA3, RPRD2, UNC13B, TMEM39B, ETV6, DUT, USP39, DNAJB9, SARDH, SAC3D1, ZNF132, SPATA6L, FASTKD3, CCDC170, ZNF219, PLAGL2, EVI5L, OGFOD2, HDIP1, MARCHF7, STC2,
TCF7L1, TEX26, CEP126, GPANK1, STPG4, ZNF440, GLRX3, CLDN20, UBTD1, POR, MRPS2, TMF1, DNAAF6, SF3A1, POLR1B, SRSF11, SETD4, NCAPD3, PDK2, NRDC, DDO, INTS3, CNOT6, DNAJB2, ZNF552,
ACVR1B, INAFM1, LGALS8, ZNRF1, CBX6, CFAP276, SLC25A26, GLYR1, NFIC, KDSR, SRI, IFT43, SIGMAR1, DNAH2, PSMD3, DIDO1, WDR37, CCDC136, ASB1, AAAS, RCN1, HSDL2, GALNT8, BSDC1, TNKS2,
ANO6, NEU1, ANKRD18A, MLF1, TRA2B, ZBED5, RPL32, POLD3, RMI2, DMWD, PSPC1, ITGA11, TMEM218, NYAP1, RNF19B, MRPL54, CCDC86, ZNF823, COMMD3-BMI1, CCDC134, TMEM94, TGFB3, HNRNPA0, H2AC12, DDX59,
WDR6, NME2, GALNT16, MTPAP, PLAUR, CEP135, STK25, ISY1, MPG, UBAC2, RPL36A, SEC61G, PAN3, ZDHHC20, AKAP13, TIMM44, CELF1, ZNF441, NUDCD3, POLE4, TIMM17B, ST3GAL3, CTSV, ST6GAL1, CDK10,
SELENOT, RAPGEFL1, BBC3, NDUFS4, GOLGA8H, MAP3K13, ZNF575, NEURL2, TTK, STYK1, POLR2J3, ANP32E, MFAP3, KIF18B, TAF4B, AARS2, RPL35A, IPO13, CTNNA1, ATP11C, LDHA, ESRP2, ZNF561, DNAI1, ALS2,
SKP1, YBX1, IL5, RPL6, GSPT1, GBA1, AIFM2, CCT8, NSUN3, LTA4H, NDUFAF6, ZMYM5, RTF2, ECE2, ZNF396, CLHC1, BCL9, SHOC2, DLD, ZNF714, SBF2, SPIN2B, AHCYL2, GSTCD, PLP1,
PPP1R8, CDC42EP2, VPS39, TANC1, MAPK11, ANXA1, ST20, RIBC1, EHHADH, EIF4E2, GEN1, MECOM, NUP93, ZWILCH, MRRF, NOL8, JMY, PASK, CFAP61, YTHDC1, STRN3, TSNAXIP1, RSAD1, HACD2, ARGLU1,
ERCC6, TMPRSS6, WDR73, SLC5A2, MOGS, CCDC30, TMEM95, CAPN8, SAP30, PSMA3, FICD, SPCS2, KIF15, UBXN10, SLC8A3, OOEP, ZC2HC1C, PARD6B, RER1, OTUB1, YWHAZ, WLS, CDKL1, ARMC6, TMEM165,
L3MBTL1, PSMA5, DISC1, STK40, TRIM16L, TIAL1, LRP12, AMBRA1, ARHGAP23, RDH5, LCLAT1, CISH, ZFYVE26, HDGFL2, SLC25A42, CCT3, IGFLR1, RTL8A, PCDH15, RND3, SLC41A2, MCM9, LRPPRC, SLC23A1, MNAT1,
REPIN1, DEDD2, TOMM34, TREX1, METTL4, ORAI1, DENND6B, FUS, ID2, QSOX2, MEIG1, BAHD1, NLN, EPCIP, MTAP, ZNRF2, SOWAHD, ZNF429, BASP1, SLC35G6, SHANK3, ZNF562, NXT1, CARNMT1, ULK4,
SYNE1, DR1, ZBTB37, ACY3, LRP10, DFFA, RIC1, ZNF3, TEDC2, JPH4, ARL4A, ZNF506, FGFR2, TATDN3, YWHAQ, TMEM107, SGO1, NUDT22, BAHCC1, INCENP, UBE2W, PELI1, PKM, ZRANB3, VMP1,
RAD54L, CNOT1, RRAD, FKBP11, ARL6, TUBB, MAMSTR, CTBP2, MBTPS2, OCIAD1, API5, FOCAD, POLR2A, OSBPL8, PRKD2, TMEM126B, MSLN, DDX43, APPBP2, NPHS1, SUOX, ARMCX5, SLC60A2, CENPC, TRIM29,
UTP11, ETFRF1, PRR4, PSMC1, TPST2, ZNF205, FRS2, ZNF468, CELF4, TPD52L2, SETD3, LAMTOR3, RRAGB, TRPS1, C2orf81, NDUFA6, SMDT1, SPC24, DOP1A, KDF1, CDK19, ADGRE3, ZNF195, BRMS1L, KRT18,
MSMO1, TRMT44, GPM6B, BDKRB1, TTC34, RMDN3, TH, HIVEP1, DNM3, ZBED6, UBE2F, STX2, KMT2B, INPPL1, FCF1, PLD1, CHEK1, KRABD4, EXOC7, FBXO16, ZHX3, NEGR1, JRKL, ZBTB17, HYKK,
RNF32, AP1M1, ISOC2, COQ6, MYO18A, ABHD17C, INO80B-WBP1, KLHL8, H2AC6, MPND, FRMD6, POLR2L, LRP3, MKRN2OS, CLXN, ZNF346, ARMC8, SNRNP70, ARHGAP5, TIMM23, ATP6V0B, TBC1D31, RTP1, CABIN1, RPL18,
GPT2, FAM117B, SFI1, WFDC3, MTG2, HPDL, MYL12B, ATF7IP, ZNF280D, PPIL6, COASY, GON4L, EHBP1, NMRAL1, PSMC6, PPP2R2A, RAB28, CKAP5, CCNG2, POLR3F, NAP1L1, ANXA4, GRK6, TIMM10B, ESF1,
CNPY2, FBXO30, BLM, SEPTIN10, USF2, ZNF530, COPG1, MRPL57, CACYBP, PCMTD1, RAPGEF1, XPO4, SGTA, MTUS2, ATP5PB, ZNF28, SSR2, MRPL58, PRTG, MRTFB, EXOC6B, WDHD1, CYTH2, TBC1D17, CCS,
CARD8, ZFP1, C1D, ABCB9, FANK1, ABHD14B, ASMTL, FBXO5, S100PBP, LZTR1, DNAI3, CASP7, FAM222B, SSR3, CDK12, TEX264, NUMA1, INO80, FBXL12, CCT4, TIMM29, CATSPERD, TUBG2, CCDC89, TDRD3,
PIK3CB, LMNB1, FAM227A, CHCHD2, FNDC11, CSNK2B, PRDM10, KRT19, AKAP3, TRAF3IP2, LSM10, EXOC4, JAK2, SPATA18, HOOK1, PIGA, FAM234B, UBE2S, CROCC2, NUFIP2, ZNF620, NDUFS5, ATOSA, FLYWCH2, ZFAND5,
COPS5, TBL2, TSN, FAM120B, NR4A1, PCGF1, EPM2AIP1, DAP3, NOL9, HNRNPU, MRPL43, TM9SF4, GLT8D1, C8orf44, ALG13, SIRT3, YIPF6, SOD2, LONP2, CPAMD8, TMEM125, UGGT1, MSL3, ZNF710, GALK2,
PCNA, TRIM32, RAB23, IMPACT, TTC23L, LSM2, ZNF846, ACOT8, ZNF395, CEMIP2, GSTO2, CALM2, ARMC3, MAX, ATG4C, FUT8, PABIR1, ACE2, TRAPPC4, MED15, PPP1R2, TRMT61A, ARFIP2, DENND3, MARK3,
PCDHB1, BCAS2, HIBCH, PUM2, KPNA6, TRIB1, ECSIT, LONP1, KHDRBS1, YY1AP1, MIF, BUD31, MYO1C, PIK3R3, NEK5, ZBED4, MTMR2, TEKT3, TIA1, ABCA5, RNF41, HEBP1, IDH1, HIC1, HMGB2,
ARMH4, SLC1A5, PPP1CB, TXNL1, ZNF17, CRPPA, ZNF444, DZIP3, GSN, ZSCAN1, COQ2, ZNF101, ATP6V1E1, OCC1, SRGAP2B, HAUS4, ACTRT2, GSTK1, CCDC82, TMX1, BCLAF1, HEATR4, ACOT13, CXXC1, TLN1,
MS4A4E, ZNF25, PHKG2, PSMD6, SPAG1, AZU1, EZR, ZMAT1, ADCK5, ARPC5L, CAND1, PLCB2, CYP11A1, C2orf76, C1orf52, CALM1, CIDEB, DDHD1, NANS, L2HGDH, SELENOW, TRIOBP, PEBP1, RAB1A, PDXK,
CCDC87, SNRPG, TMEM139, SPACA9, CACNG6, FAM199X, C19orf44, ERMARD, RPS27, SRSF7, LRRC34, BBOF1, ST13, ANKRD27, BDP1, HOXC13, MYOM1, CHGA, FASN, GUSB, C15orf61, SPMAP2L, ADCY2, RRP1B, PPP2R1B,
ZNF232, CALR, CISD3, PBLD, SLC35B4, SLC35A1, COA1, PDCD7, CHMP4A, CDC42SE1, TSPAN16, HDHD5, SIK2, TTF2, SESN1, CFAP44, FAM110A, ZNF843, ZSCAN26, MRTO4, UBALD1, GOLGA7, UTP6, TFG, STARD5,
LMBR1, SLC25A4, DENR, CDC23, POMGNT2, WDPCP, AHRR, CIPC, PPIE, SPTLC3, KIAA0319, SLC16A6, NABP2, TDP2, TRAF7, KHDRBS3, CETN3, GEMIN5, HSPA4, SEH1L, CTXND2, TMPRSS11F, WDR5B, RPL7A, ACSL4,
HAGH, SEC14L5, KANSL3, HDAC2, PSMB10, RPL22L1, PDCD2L, POLRMT, SPINK6, TNIP2, SYAP1, ATP2B2, SLC25A40, RFFL, TBC1D22B, METTL17, TLE6, CFAP73, B2M, FBXL2, CNDP2, ELF4, ELL3, RCOR3, WDR27,
CILK1, TTC1, PDE4D, ARIH1, IPO7, ADM, NDUFC2-KCTD14, MAZ, ZSWIM7, ANAPC10, ANO7, FKBPL, MSRB2, CCAR2, LRRC28, NAA20, VMAC, MRPL18, MED14, SLC35G1, SUN2, PSD, UFSP2, LAMB1, OSBP2,
SMIM35, TCEANC2, GUCD1, ARHGAP35, SNRPD2, PDCD4, TBC1D9, SMAP1, NPM2, SREK1IP1, ARF4, BBS10, SEC23IP, SNRPB, SNRPD3, LSM14B, TYW5, PRPF19, NRP2, RAB40B, NUSAP1, PCNX2, CCNL1, TMED10, SPEF2,
TEX9, ZNF318, TXNDC5, MAP3K6, HMGN4, PCBP2, H3-3A, DMAC2L, SS18, C1GALT1, AFG1L, GCDH, MED24, EPS15L1, HYOU1, TTLL5, MYNN, FXYD5, TMEM170B, NRSN2, KRT8, SSX2IP, PGAP1, FAF1, QNG1,
PAX5, ZNF687, SPAG4, PIF1, TM7SF3, ZNF44, BCCIP, LRFN4, PPME1, NEDD8-MDP1, HACD3, PDE8A, LLGL2, ATG2A, ZFAND2B, DYNC2LI1, AGPAT1, FGFR4, ARL2BP, GGCX, PFKP, R3HDM2, PIK3R1, CBFB, STRIP2,
PNN, KIAA0319L, SYCP2L, DHPS, TLR3, MIS12, TBCA, CCDC127, TMX4, DDX6, ADAM9, OSBPL10, HLA-DRA, MRPS30, FASTKD2, PPP2R5B, ODAD4, RPUSD4, UGP2, DUSP14, CYP3A43, FAM168A, NEK11, MXD1, THAP10,
ABCD4, RWDD1, PLCB4, UTP15, RPS24, DENND4B, AAGAB, TSLIG2, STXBP3, PPP2R5C, MYPOP, SHH, ANKRD24, MRPL13, TAF7, CACNA2D4, UVRAG, HNRNPUL2, NUDC, ZNF565, CARD19, MTCP1, TRAPPC9, RPTOR, FBLIM1,
ISCA1, ACP2, TAF4, DOCK10, UXS1, RAB3IP, COX16, OSBPL2, WNK3, ERLN, PIGF, P4HTM, ZBTB6, NPRL2, ATP23, ZCCHC12, SLC9A6, PKIG, MSRB1, ZNG1B, KDM3A, PLPP6, TAB3, CDK7, H2AC18,
NOP9, AXL, FIG4, MAPKAPK3, B4GALT4, MARCHF5, CEACAM5, ZSCAN20, PPP6R1, RBFOX2, DNAI7, MATCAP2, WBP1, SPECC1L, LENG8, GARIN5B, ZSCAN22, DHX32, SMC6, CNGA1, BET1, TMEM115, ZNF215, PLK1, SYT10,
TBL1X, JPT1, GNL1, SEPTIN2, FOSB, DONSON, NKX2-1, CLVS1, GFM2, TXNDC9, ZFYVE21, TM9SF2, STRBP, THAP11, SMARCD3, LYPLA1, FAM76B, SPIRE2, NUBPL, TEX55, HOOK2, ENDOV, EVI5, ICAM3, TOE1,
DIAPH1, WDR93, USF3, TSKU, ADGB, ALYREF, MTIF2, GOPC, ZSWIM3, GAST, PTPRS, STPG2, MAIP1, LIG1, TRUB1, SCML4, MAP4K5, IFT54, CFAP97D1, ASPM, CTU1, VAT1, IQCC, ZNF333, LRRIQ1,
CNKSR1, PRKCSH, KLHDC8A, LYRM4, PIK3C3, EDRF1, TBC1D10A, DDI2, TSGA10, SSC4D, EFNA1, PABIR3, ARMH3, NAGPA, NDUFS2, C11orf24, TBC1D19, TCTN1, MDM2, AGBL2, HOXA9, MST1R, DHRS1, DLG4, ANKH,
BZW1, SEPTIN7, GTF3A, VAX2, UVSSA, TIMM21, PDSS2, CIRSR, PLEKHF2, YOD1, PRPF39, RBAK-RBAKDN, NHERF1, ASF1B, GOLM2, PRRT2, RUBCN, CA5B, CAPZA2, SP2, DNAJB13, CCDC13, MOSPD1, DNAJB5, SURF1,
PIK3C2B, BCAS3, PRSS2, TLN2, SDCCAG8, TCP1, ZFP91, ZNF12, TMIE, IQSEC2, GFM1, NEDD8, RHAG, LOXL3, PNPT1, CDC42BPA, FN1, P3H3, KCNAB2, CFAP97D2, C6orf120, POU2F3, DNALI1, MARCHF10, NGDN,
ERICH6B, EBP, TMEM212, NDUFAF2, CARM1, RBM39, RBM18, DLGAP3, MRPS15, ZZEF1, PHYH, NAF1, ABCG1, SGO2, ESCO2, CCNE2, PINX1, LRRC36, ELP6, PPP4R3B, APEX1, RAB25, NDST3, BRD8, ATP5F1E,
DDX53, MBD6, YAE1, KCNIP2, SNAPC1, FBXL14, MRM1, SLC25A17, RBM4B, SYMPK, RAB11FIP4, CFAP263, CENATAC, KATNIP, PHKA2, FUZ, SEMA4A, SLC25A12, MRPL17, SHMT2, UXT, ABHD13, WSB1, SLC25A46, MORN3,
PTPN1, PPP1R16A, COX17, WARS2, LCMT2, AKAP8, DPYSL5, TUBE1, AIFM1, NSMF, ROBO3, ZFYVE16, TCF19, SKA2, SLC7A7, ABHD2, POLA2, TNK2, CHEK2, TRIR, ECHDC3, USH2A, CHRM1, VPS45, ZNF776,
ABAT, SYS1-DBNDD2, RPRML, USP50, PCOLCE, PRSS3, KRABD2, CCNYL1, CCDC14, SDE2, KLF10, TMED9, REEP6, MYCL, SEC22A, SESTD1, FANCB, C17orf58, MAFA, APEX2, LGALS3, C15orf40, TRMT9B, FKBP8, EVL,
FOXO6, GTF2B, AHI1, C11orf97, CDS1, ZNF57, PITPNB, KLHL12, ZNF146, SNIP1, FZR1, LRRC7, NCBP2, AIP, RINT1, PLEKHS1, RARS1, NDUFB3, TPCN1, SCNM1, TMEM9B, LRRC59, YBEY, THOC5, PIAS3,
SPMIP6, MIPEP, PDZD4, SLC19A2, ZCCHC9, PNMA8A, RIOK1, IFT20, COQ8B, SPNS1, WDR13, MPV17L2, UNC45A, TOM1L1, TRBV30, ZNF77, C10orf67, PIGW, CAAP1, PTRHD1, DRC10, DDX19B, ZNF700, ZNF106, S100A11,
SPATA2, CIAO3, NBPF15, ZIC4, KSR2, DNAJA1, IRF6, CHRNB2, GTF2F2, GLE1, TBC1D16, PHGDH, CIMAP3, PPP1R7, STX12, STK16, DNAJB1, LEPROTL1, FAM151B, ADAP2, SF3A3, DLEC1, ALDOC, GIGYF2, LARP4B,
MRPS18A, SAR1B, CHKB-CPT1B, TGS1, POLR3G, EXOSC1, TSC22D3, DHRS4, LARP1B, NOS1AP, COG6, MT2A, WHRN, TMEM97, KCNN4, PPP1R12C, SPG11, TMEM254, PIP5KL1, CEP57L1, DHX16, MZT2B, KAT5, EEF1G, AFMID,
RNF222, PTPA, CDH22, EPAS1, C6, COQ10A, OSTM1, CITED2, GARRE1, GPSM3, LENG1, SLC4A7, SEC23B, COIL, FNTA, SOX9, DRAM1, PLCXD1, GRINA, TMC6, RUSC2, WDR19, ID1, SMTN, SPATA7,
UBXN2B, APBB1, EXOSC2, GSTA3, CYB5A, HAND1, CDKN1A, LSM8, CSTF2, PIWIL4, NCOA2, GDF5, POLR2C, CPSF6, SIX4, KLHL18, SPART, NNT, HSPB7, MLX, IZUMO4, KAZN, IQANK1, CLPB, PI4K2A,
PGD, OAZ1, PKD1, KRR1, FOXK2, CGAS, ELMO2, FAM221B, MTFR1, SPINK4, ATP4A, FIBP, RP9, SHMT1, ABCA10, RAB4A, CHST14, CACNA1A, NABP1, KCTD17, SPEN, FNDC7, BLVRA, RPL36, SIAH2,
ADAMTSL5, SEMA3G, AP3D1, CIMIP5, CCDC51, ZFAND6, TMEM217, DHCR24, WDR47, PRPSAP1, AKAP14, PRKCG, RNF8, MRPL11, CFAP210, CEBPB, LMLN, TUBD1, RFWD3, BBS5, RHOD, DAB1, EIF6, GNG5, MBD1,
RPL36A-HNRNPH2, PPP5C, TOMM20, ASPHD2, TAF1C, KCNJ9, CMSS1, ECI1, FOXN2, ATP5MF, ZNF621, SYS1, C3orf86P, COX14, PPP2CA, ZNF778, CNOT10, POLL, HILPDA, OSBPL3, MTMR12, WASHC3, MSH6, TRIM69, ZNF664,
ACTL6A, CCPG1, C18orf54, LRGUK, CSNK1G2, NUP107, CRAMP1, TOX4, CA1, ZNRF3, NCOA7, TTLL13, KIAA1217, TMEM50A, NFATC2IP, RGS9BP, PMF1, INO80B, SLPI, CDKN1B, CAT, S100A14, PDE12, ACLY, TMEM120A,
SPRR2D, PTPN23, ACVR1, RNF43, MTERF1, PPT2, CTNND1, RBM24, CEP350, MGST3, MEN1, TTC38, PRKRA, FAM219A, ATP2A2, MBLAC2, RTF1, EFHC1, DYNLT4, ANAPC5, IL13RA2, GRAMD2A, MDP1, FTO, MAGI1,
HPS5, NAPG, TYSND1, TECR, SRPRA, PIP5K1B, METTL16, RRP1, FUBP1, TIFA, CDKN2AIP, MAP3K12, RIOX1, ATF4, TMCC1, TUBGCP5, APLP1, ARMC10, S100P, WDR87, GOLT1B, MAP7D3, TSACC, ENTPD6, NPC1,
ZNF138, MAP3K14, GHDC, SPDYA, EXOSC3, RAN, PIM2, NAT9, EID1, ADH5, GNAT2, SBDS, CDHR4, FARS2, HSPB6, GTPBP6, PRXL2A, IGFBP1, MTX1, PIGK, FAM76A, TLE3, CCDC187, MACROD1, CFAP45,
LAMTOR5, TESMIN, CASP2, RGS14, SRP72, TNFRSF19, DYNC2I1, BRIX1, THRAP3, CCNT2, CUEDC2, FOXD1, TOP3B, BBS2, PARP8, LRIF1, XPNPEP2, IL11RA, ASPH, WDR46, CCSER1, UBR5, PRPF3, NDUFV3, TTC22,
IFT38, DNAJC28, ANKS3, DUSP18, CEP70, GRAMD4, MRPL49, KIF9, MGAT1, FBXO34, KRTAP10-4, PHF23, DCST2, SPG21, TAMALIN, RPS2, MAN2A2, VBP1, C4orf36, ANKZF1, CAPS, GNB4, RUNX1, H2AZ2, ATP2C2,
LSM4, GGA1, RNF139, PARD6A, PEA15, HYPK, PHAX, CPOX, SPPL2B, TYK2, ADCY7, ZNF19, GGA3, PCSK1N, OXR1, OTUD7B, MAN2A1, NOP53, ERLEC1, KBTBD6, ZNF596, ZNF426, ATG9A, DUSP11, C2orf15,
ZSCAN21, MMADHC, POP7, TRPV3, COQ5, SHBG, SLC35A2, DLAT, FCMR, KATNBL1, AGBL5, TCEA1, HMGA2, FAM8A1, KAZALD1, RNF11, TBC1D30, PIPOX, RASA1, PLSCR3, ZNF114, CIMIP2C, NCBP3, SKAP2, ADTRP,
VPS29, ZNF585A, SARAF, RAB2A, C1S, FOXP4, RPL17, PDCD10, EIF4A2, RAB14, RASL11A, HDAC7, FUNDC1, BANF1, ANKRD13D, TICRR, TDRKH, LARGE1, GRK4, THAP5, EPB41, DUSP28, CHKA, PGM2L1, TRIM36,
ADD1, CORO2B, POGLUT1, SCUBE1, NUDCD2, NDUFAF5, LSM6, KARS1, CYB5R5, ZNF181, AASDHPPT, MIEF1, ZDHHC4, TMT1B, TMEM234, EWSR1, FYB2, ISLR2, ABI2, LDAF1, KIAA0753, CCDC40, MTX2, PHOSPHO2, DDX39B,
PDIA4, ISL2, KRCC1, HDAC10, DGCR8, EP300, MTHFR, ANKHD1-EIF4EBP3, TRIO, NFX1, CATSPERB, RPUSD3, GLS, IGF2BP3, MAP3K3, NFKBIB, CRADD, NLRP1, RAB5B, BTD, POP1, WDR24, LKAAEAR1, KLF13, POLDIP3,
ZNF30, CPLANE2, LYPD5
